cellular response to human chorionic gonadotropin stimulus (GO:0044751)
Mus musculus, miEAA, GO Annotations indirect mature

microRNAs (8):
mmu-miR-669e-5p mmu-miR-677-5p mmu-miR-3074-2-3p mmu-miR-431-5p mmu-miR-324-3p mmu-miR-706 mmu-miR-105 mmu-miR-1933-3p
